Compounds and their targets, Probes & Drugs
Organism: Homo sapiens

PD119833: ALDH2 (biochemical pActivity 7.0); ALDH1A1 (biochemical pActivity 6.24)
PD119831: ALDH2 (biochemical pActivity 7.3); ALDH3A1 (biochemical pActivity 4.75); ALDH1A1 (biochemical pActivity 5.7)
PRUNETIN: ALDH2 (inhibitor; biochemical pActivity 6.35); NOS2 (cellular pActivity 4.98)
PD231656: ALDH3A1 (biochemical pActivity 4.16); ALDH1A1 (biochemical pActivity 6.24); ALDH2 (biochemical pActivity 5.68)
WAY-602143: ALDH3A1 (biochemical pActivity 4.42); ALDH1A1 (biochemical pActivity 5.19); ALDH2 (biochemical pActivity 4.38)
CB29: ALDH3A1 (biochemical pActivity 4.8)
ALDH1A3-IN-1: ALDH3A1 (biochemical pActivity 5.1); ALDH1A3 (biochemical pActivity 6.27); ALDH1A1 (biochemical pActivity 5.15)
PD218020: ALDH3A1 (biochemical pActivity 5.7); RORC (biochemical pActivity 4.7)
PD119829: ALDH3A1 (biochemical pActivity 5.75); ALDH1A1 (biochemical pActivity 5.4)
PD218192: ALDH3A1 (biochemical pActivity 5.82)
PD232093: ALDH3A1 (biochemical pActivity 6.03); ALDH1A1 (biochemical pActivity 4.3)
PD218061: ALDH3A1 (biochemical pActivity 6.05)
ALDH3A1-IN-1: ALDH3A1 (biochemical pActivity 6.15)
PD218307: ALDH3A1 (biochemical pActivity 6.16)
PD218640: ALDH3A1 (biochemical pActivity 6.38); ALDH2 (biochemical pActivity 5.77); ALDH1A1 (biochemical pActivity 7.4)
PD218091: ALDH3A1 (biochemical pActivity 6.42); ALDH2 (biochemical pActivity 5.66); ALDH1A1 (biochemical pActivity 6.14)
WAY-307054: ALDH3A1 (biochemical pActivity 6.7); FBA (biochemical pActivity 4.4)
KS100: ALDH3A1 (biochemical pActivity 6.71); ALDH1A1 (biochemical pActivity 6.64); ALDH2 (biochemical pActivity 5.81)
PD182199: ALDH5A1 (biochemical pActivity 4.48); ABAT (biochemical pActivity 4.81)
O-Hydroxyphenyl-vinylketon: ALDH5A1 (inhibitor; biochemical pActivity 6.46); ABAT (inhibitor; biochemical pActivity 5.26)
PD006441: ALDOA (biochemical pActivity 5.1); ALD (biochemical pActivity 5.03)
TRI-611: ALK (binding agent)
SIAIS091: ALK (biochemical pActivity 4.69; cellular pActivity 8.21)
ALK-IN-26: ALK (biochemical pActivity 5.16)
PD227025: ALK (biochemical pActivity 5.62)
F-1: ALK (biochemical pActivity 5.68); ROS1 (biochemical pActivity 5.64)
(Z)-Sunitinib carboxylic acid: ALK (biochemical pActivity 6.04)
MANGIFERIN: ALK (biochemical pActivity 6.09)
dALK-1-neg: ALK (biochemical pActivity 6.2)
dALK-2-neg: ALK (biochemical pActivity 6.65)
dALK-1: ALK (biochemical pActivity 6.69)
PD134125: ALK (biochemical pActivity 7.08)
dALK-2: ALK (biochemical pActivity 7.15)
PD084095: ALK (biochemical pActivity 7.18)
PD134126: ALK (biochemical pActivity 7.27)
HS-1371: ALK (biochemical pActivity 7.34); RIPK3 (biochemical pActivity 7.68); KCNH2 (biochemical pActivity 5.51)
MS4077: ALK (biochemical pActivity 7.43; cellular pActivity 7.47)
KRCA 0008: ALK (biochemical pActivity 7.52)
PD083423: ALK (biochemical pActivity 7.53)
ALK kinase inhibitor-1: ALK (biochemical pActivity 7.56)
